Organism: Homo sapiens
Source: miEAA, NPInter mature

microRNAs (7):
hsa-miR-31-5p hsa-miR-331-3p hsa-miR-339-5p hsa-miR-378b hsa-miR-532-3p hsa-miR-6884-5p hsa-miR-760

microRNA set: AC005329.7
